# protein localization to actin cytoskeleton

Organism: Gallus gallus
Source: Gene Ontology annotations
Aspect: biological process
Evidence codes: IBA biological aspect of ancestor

A process in which a protein is transported to, or maintained in, the location of an actin cytoskeleton.

Genes annotated directly (2):
- LUZP1 (leucine zipper protein 1): involved in, IBA
- FILIP1 (filamin A interacting protein 1): involved in, IBA

Further genes annotated to more specific terms (2):
ANKS4B, USH1C

Identifier: GO:1903119
Synonyms: protein localisation in actin cytoskeleton; protein localisation to actin cytoskeleton; protein localization in actin cytoskeleton
Parent terms: is a protein localization to cytoskeleton
Child terms with annotated genes: protein localization to microvillus (2)
